co-SMAD binding
Gallus gallus, Gene Ontology annotations

Binding to a common mediator SMAD signaling protein.

Identifier: GO:0070410
Synonyms: common mediator SMAD binding; common partner SMAD binding; common-mediator SMAD binding; common-partner SMAD binding
Parent terms: is a SMAD binding
Aspect: molecular function
Evidence codes: IEA electronic annotation

Genes annotated directly: enables, IEA (4):
GATA4 PAX6 SMAD6 TRIM33
